Organism: Rattus norvegicus
Source: Rat Genome Database disease ontology annotations
Evidence codes: ISO sequence orthology

Genes annotated directly (2):
- Aloxe3 (arachidonate epidermal lipoxygenase 3): ISO from CTD; ISO from ClinVar PMID:25741868
- Alox12b (arachidonate 12-lipoxygenase, 12R type): ISO from CTD; ISO from OMIM; ISO from ClinVar PMID:11773004

Disease: autosomal recessive congenital ichthyosis 2
An autosomal recessive congenital ichthyosis characterized by fine scales on the scalp, face, trunk and limbs, marked palmoplantar hyperlinearity, hyperkeratosis, acanthosis, mild hypergranulosis and thickened stratum corneum that has material basis in homozygous or compound heterozygous mutation in the ALOX12B gene on chromosome 17p13.
Identifier: DOID:0060710
Synonyms: ALOX12B-RELATED CONDITION; ARCI2; COLLODION BABY, SELF-HEALING; ichthyosiform erythroderma, BROCQ congenital, nonbullous form; NCIE1; Nonbullous congenital ichthyosiform erythroderma 1
Parent terms: is a autosomal recessive congenital ichthyosis
